# increased S-methyl-L-ergothioneine level during G0

Organism: Schizosaccharomyces pombe
Source: PomBase single-locus phenotype annotations

A cell phenotype in which the amount of S-methyl-L-ergothioneine measured in a cell is higher than normal when the cell is in G0 phase.

Genes whose perturbation gives this phenotype (1):
- klf1 (DNA-binding transcription factor, zf-fungal binuclear cluster type Klf1): klf1delta (deletion, Substance quantification) PMID:24167631

Identifier: FYPO:0002952
Synonyms: increased S-methyl-L-ergothioneine level during cell quiescence; increased S-methyl-L-ergothioneine level during quiescence
Parent terms: is a increased level of substance in cell during G0
